microRNA set: RPS17
Species: Homo sapiens
Database: miEAA, NPInter mature

microRNAs (4):
hsa-miR-16-1-3p, hsa-miR-655-3p, hsa-miR-30d-3p, hsa-miR-615-3p
